# rRNA methyltransferase activity (GO:0008649)

Organism: Homo sapiens
Source: miEAA, GO Annotations indirect mature

microRNAs (3):
- hsa-miR-324-5p
- hsa-miR-181b-5p
- hsa-miR-20a-5p
